HSF1
Homo sapiens, Harmonizome dataset ChEA Transcription Factor Targets

heat shock transcription factor 1. The product of this gene is a heat-shock transcription factor. Transcription of heat-shock genes is rapidly induced after temperature stress. Hsp90, by itself and/or associated with multichaperone complexes, is a major repressor of this gene. [provided by RefSeq, Jul 2008] (NCBI Entrez Gene Database, 3297)

Link: http://www.ncbi.nlm.nih.gov/gene/3297
Set type: transcription factor
Association: target gene-transcription factor associations from low-throughput or high-throughput transcription factor functional studies
Measurement: association by data aggregation

Genes (845):
PEX11B, JMJD6, HERC4, DNAJA1, LGALS1, OR2B2, ARTN, SLC35C1, TRIM41, PSMA7, GJB6, NFAT5, PDIA3, CD300E, MTVR2, DZIP1L, MRPL38, SLC66A1, MRPS6, PCNX4, SLC35E2B, MPDZ, ALDH3B1, ADGRA3, PRKAB2,
ABCC1, TM7SF3, ATP5PO, PEDS1, NEUROD2, NEMF, IRGM, MRPS2, METTL26, FBXO42, MVB12A, DOC2B, TXNIP, AHSA2P, IL33R, ATP2C2, MYDGF, FLNB, PSMA3, GOLGA1, RPL22, PRADC1, ZNF335, RRP9, GGA3,
TPST2, NPAS4, KATNIP, RNF25, SLIT3, TK1, NARF, CHORDC1, SF3B2, NCOA7, IL4I1, DBH, KNL1, CASTOR1, B3GLCT, LIPE, MC3R, TPI1, MRPL54, TULP2, SERPINB6, DKK3, GNAS, OSMR, WFDC1,
TNS3, CLU, ELF1, PPID, CDKL3, ENOX1, SBNO2, IQCE, BCAP31, TRIOBP, IZUMO4, NBR1, KNTC1, HSPA4L, GJB4, TMEM50A, HOXB5, DCTN5, DEPTOR, FOXN1, VWA1, ELK3, PRSS16, OGFOD2, RIN3,
ENTREP1, AZI2, FLNC, NADK, CATSPER2, MFSD11, UBE2V1, WBP4, CTSZ, WNT1, ATL3, FGFR4, RSAD1, CRAMP1, ZSCAN29, MRFAP1, EPHB6, SLC25A25, EARS2, H2AC13, MORC4, DUSP1, NDUFS7, SRSF2, SMDT1,
CTSB, ACTR5, GLA, POLG, MYRFL, AKT1S1, NDUFAB1, PTCH1, DNAJB4, PPWD1, POLR3E, STIM2, TMPO, CCDC167, TIMM9, CRYAB, NINL, CFLAR, PGS1, TCP11L1, GCNT2, ATF3, KRTAP4-9, GPR68, RET,
LSM4, COMP, CELF5, MYO1D, HTRA3, HERPUD1, PSMC3IP, DNMT1, EMILIN3, ARRDC5, ELL, ESR1, DNAJB1, CCT5, TBC1D17, PRMT5, SGK1, FKBP4, BICD2, CCDC25, GAL3ST1, HSPB8, CYB5A, SFN, WWP2,
COL27A1, MACROD1, DDR2, SUN1, KLHL26, KCNA7, CYB5R4, ZFP36, PLEC, TAOK3, ATP6V1G1, GSN, CHCHD2, SUPT5H, PLXDC1, VSTM2L, MX2, SMYD4, SLC37A2, IRAK2, NPR1, MYCBPAP, CELA1, PIGP, RAB32,
CRELD1, CELF2, PSPH, RAB31, WARS1, FBXO7, INTS5, SKP1, TTC3, SINHCAF, DENND1B, PHLDA1, LRP6, XPNPEP3, ALDH2, TRAF3, KIF21A, ANXA2, RABL2A, SDC4, C11orf52, GPR176, STN1, H2BC8, CEBPB,
AGBL5, CHD3, PLEKHG2, LGALS7, DNAJA4, BRCA1, CIT, CENPT, ATP6V1A, RASA4, ABCD1, H4C4, GJA1, NME1, THEM4, PXYLP1, YWHAH, TNK2, BAG3, H2BC7, ZBED5, UQCR10, SLC38A2, SNX24, ACTRT3,
ASS1, IGDCC4, ASB11, H2AC8, BSG, RBFA, CEP57, MATR3, SLC25A29, H2BC11, PEG10, FAM76B, RS1, AUP1, GJB5, KIF3B, RAB11A, DIPK1A, HAS1, RPS13, C2orf72, MAP2, UBC, P4HA1, HEATR5A,
METTL23, GPX6, ACOT7, SPARC, MYO1H, TSPYL2, LRP1, HSPA8, AP4E1, DDIT4, H4C8, RAB5A, GPR161, HSP90AB1, PDE4C, SNX3, ZC3H12A, MED21, UTP23, DNAJB2, OR6S1, COMMD1, HEXIM2, MAGOH, CACYBP,
SIT1, TUBGCP4, RPA1, HES7, B3GNT1, ERO1B, HDLBP, HAGH, NAA16, ING1, PALB2, STEEP1, PLLP, SRXN1, LIMS1, GLIPR1, AP5B1, FMC1, YWHAG, AOX1, HSPA1A, CASP14, THAP11, UBQLN1, RNASE12,
AIFM3, SEC31A, DSCAML1, RABAC1, MED16, CYB561, ILF2, HIKESHI, BPIFC, H1-2, TIMP3, MTHFR, NFAM1, YPEL5, TSPAN11, SGCE, NTAQ1, POC1A, MLX, DCUN1D5, FOXA1, ALPI, PFDN5, ZBTB38, KCTD2,
PRUNE2, PTMA, GDF15, GGT6, ABT1, TPCN1, HSPB1, UTRN, H2AC12, HMG20B, TRIM27, BLTP2, TMEM39B, SHQ1, GOT1, RNF207, H2BC3, TMEM33, NUDC, CPN1, NUMB, UBE2H, CCT6A, LTBP3, SLC12A8,
FBXO31, EIF3H, B3GNT7, APTX, NOL12, SMARCC2, CAPN2, MAFF, CYLD, FXR1, DDI2, MNS1, CENPK, HDAC1, HSF2, TOR4A, WNT7B, TEAD4, OPTC, MBNL1, SACM1L, ITGB7, ELOVL5, RASGEF1B, LASP1,
TAX1BP3, JRK, MYL12B, MECOM, CLTB, ALOXE3, MRPL14, CREB3L3, SERPINH1, TENM4, CBX6, LIMD1, ARL4A, SZRD1, UNC93B1, ZMIZ2, OGN, POLE2, CYS1, NEURL3, CBX3, TMEM63B, USE1, NAA30, PSMD3,
PALM2AKAP2, SPSB2, CCDC88C, AFMID, ATP5PD, THBS2, GANAB, ARHGEF39, ACACB, DDX23, TAGLN, ASCC1, DNAJC11, ZKSCAN5, RADIL, SLC25A15, CMTM4, PRRG4, GAL3ST3, C1orf56, GSG1, ORMDL3, SSC4D, MRPL18, SHF,
PEX14, NR0B2, TIA1, HNRNPH2, GRAP, LMAN2L, HSPD1, USPL1, TRIM65, EMC6, ATPSCKMT, KXD1, CRACDL, IRS1, OAZ1, ABLIM1, LPCAT2, MYO18A, UBFD1, AGFG2, LTO1, CPNE5, MOK, LTA4H, ZMAT2,
H2BC13, TRPV2, RBM8A, SEC14L1, HTRA2, UBE2B, AKR7A2, GFRA1, ARL6IP4, ZNF692, PTOV1, LHB, PI4K2B, SPTBN1, ARID3A, NAA50, SPTY2D1, ENAH, UBE2D3, PPP6R3, NDUFA6, CNFN, ARFIP1, CEPT1, AURKB,
STON1, LAMC2, TRIM7, TMPRSS9, SEMA3E, NR1H4, CFAP418, RANGAP1, R3HDM4, CNKSR3, CCND3, TSEN2, HIGD1A, CLPTM1L, EDRF1, PRDX1, BTN1A1, MAVS, GADD45G, H3C8, MCRIP2, KIAA0586, CHRAC1, H3C3, CLCN6,
CXCR2, PADI3, LOC102288414, PCYOX1, FKBP8, NUTF2, PMAIP1, MNT, INVS, SNAI1, RUNDC3A, PLK1, NFE2L1, ARHGAP10, RAI1, FOXD3, DEAF1, EIF4B, PLOD2, AZIN1, MICAL3, ARPC1B, SEMA4D, VIPAS39, SF1,
ZMYND8, HSPB2, TXNRD1, CXCL10, GRIN3B, HIVEP3, EEIG2, SNX18, ACTB, FITM2, DNAJB7, TRAF1, ERP44, CHD5, SPPL3, ZNF184, ESCO2, SWT1, SARAF, MIGA1, RSRC2, APBA3, CARS2, JUND, BBS12,
RBM38, ZNRD2, JARID2, HRNR, ZNF205, LEPROTL1, PIERCE1, TUBB1, ATP5MF, AMOTL2, LAPTM4B, DYNC2H1, ANG, DACT2, FRMD4A, GUCY2GP, STAT6, ZFAND2A, MAP3K20, BCAR1, H3C4, KLC1, ZCCHC13, WDR1, STMN1,
FBXL14, FGF19, SULF2, PKNOX1, COASY, FBXW8, CCT4, TRMT1L, SLC1A7, TCP1, CTNNA3, STK36, ZKSCAN1, ATP2C1, ZNF394, API5, SERPING1, LRRC61, RNASE4, DYNLL1, MRPS23, ZCCHC2, LCK, CMTR1, SLC19A2,
CEP57L1, HCST, MAFK, KPNB1, NECAB2, AHSA1, SET, SEMA4B, CANX, BRMS1, PGD, THEM6, FYB1, ITGA6, MTRF1, WDR18, SLC5A3, DRG2, AMBRA1, H3C10, SLC25A38, LOXL4, TYROBP, RCAN1, EPN3,
UQCC3, HSPA1L, SOX13, TMBIM4, LSM2, VMA22, ARID5B, LMNB1, NUP153, ZNF623, WRAP73, IFT140, CCK, OPN1SW, PITPNM2, SPART, SEC62, SS18L1, PLA2G3, EEF2K, ZMYM5, MCL1, ZNHIT3, ADPRS, PAPOLA,
HMGCLL1, CCT3, ANAPC16, ANXA4, BTG1, SETX, MDM4, ACOXL, XIRP1, MYL7, GFRA4, LMNTD1, SYF2, C18orf54, MRPL33, CENPF, PGF, DNAAF3, FANCE, KRTAP1-5, PPP1CC, PTPRS, IFITM5, BMAL1, DNAJB5,
FAHD1, STAM, PTGES3, UBE2G2, GRAMD1B, RHOF, TMEM59L, SPEN, OSBPL3, HES2, CYBC1, FADD, MOB3A, HOXB6, MPZL1, COL6A3, IL17RC, CCT8, HRH1, MICALL1, ANKRD55, MRPL58, GDF1, KANSL1, SLC35B2,
HSP90B1, MKNK2, RPL6, HIVEP1, UBE2F, UBB, MTF1, NIBAN1, GLP1R, ARMC2, H4C9, TRIB3, MORF4L2, AGER, HYCC1, MIF4GD, PHKG1, MAGI3, TSACC, SCAF1, IRAK3, NTF4, ANP32E, BORCS6, FHAD1,
PLEKHF1, TRIM3, STARD6, HSPBP1, USP33, MYO3B, RNF150, FUBP1, SIN3B, BRSK1, GJC1, XPO1, IMP4, ORM2, HSPA1B, ZC3HAV1, PGLYRP2, MRGPRE, OSGIN1, GAPDH, UBR2, EXOSC6, NCLN, GZMM, PLIN3,
JUN, RRAS, DRAM2, INTS2, TMEM80, ZMAT5, ANGPTL4, PSCA, C11orf91, UBXN4, PRSS23, MAT2A, HSP90AA1, EIF4A2, MRPS7, POLD1, VPS18, BCO1, DNAH2, DNMBP, GIPC3, DCAKD, FBLN7, STIP1, IFITM2,
PARP3, ARL5C, CNPY1, BNIP1, TMEM107, BST2, MYNN, GSE1, FOSB, FBLN2, ST13, KISS1R, USP3, DNM3OS, BTC, ZNF706, CCT7, AFF1, CCDC117, TUBA3E, TMEM259, KCTD18, HOXB7, H2AC11, BNIPL,
ZMYND11, DFFA, NR1H2, POLE4, UBE2A, ZFAND1, H2BC12, IER5, TP73, HNRNPA2B1, MYO5C, TRA2B, H2AC14, ATAD2, HSPE1, TPT1, SMPDL3B, PPP3CA, SH3KBP1, MAP2K2
